# PMC6150107 F3

Organism: Homo sapiens
Source: Enrichr library PFOCR Pathways 2023
Set type: genes read from a pathway figure of a published paper
Resource: https://pfocr.wikipathways.org/

Genes (9):
ATG10, ATG3, ATG7, FOXO1, HDAC3, HDAC4, HDAC5, TSC2, ULK1

Study: PMC6150107
